Organism: Homo sapiens
Source: Enrichr library Rummagene signatures
Set type: gene sets mined from supplementary tables of open-access papers
Resource: https://rummagene.com/

Labelled up (32):
- AHCY (adenosylhomocysteinase)
- C1QBP (complement C1q binding protein)
- CCDC85B (coiled-coil domain containing 85B)
- CCNB1 (cyclin B1)
- CDC20 (cell division cycle 20)
- CKS2 (CDC28 protein kinase regulatory subunit 2)
- DTYMK (deoxythymidylate kinase)
- FGFR4 (fibroblast growth factor receptor 4)
- HSPD1 (heat shock protein family D (Hsp60) member 1)
- KPNA2 (karyopherin subunit alpha 2)
- MCM7 (minichromosome maintenance complex component 7)
- MRPL12 (mitochondrial ribosomal protein L12)
- MRPL24 (mitochondrial ribosomal protein L24)
- MRPS2 (mitochondrial ribosomal protein S2)
- NHP2 (NHP2 ribonucleoprotein)
- NIPSNAP1 (nipsnap homolog 1)
- NME1 (NME/NM23 nucleoside diphosphate kinase 1)
- NME1-NME2 (NME1-NME2 readthrough)
- NME2 (NME/NM23 nucleoside diphosphate kinase 2)
- NME2P1 (NME2 pseudogene 1)
- NPM1 (nucleophosmin 1)
- PCNA (proliferating cell nuclear antigen)
- PTTG1 (PTTG1 regulator of sister chromatid separation, securin)
- PTTG2 (pituitary tumor-transforming 2)
- PTTG3P (pituitary tumor-transforming 3, pseudogene)
- RPS5 (ribosomal protein S5)
- SHMT2 (serine hydroxymethyltransferase 2)
- SIGMAR1 (sigma receptor chaperone 1)
- STMN1 (stathmin 1)
- TYMS (thymidylate synthetase)
- UBE2C (ubiquitin conjugating enzyme E2 C)
- UBE2S (ubiquitin conjugating enzyme E2 S)

Gene set: PMC5722201-NIHMS74480-supplement-Supplementary Dataset 1.xlsx-S6 Tumouroid Signature UP-Unnamed 17
Study: PMC5722201
